# signal transduction by p53 class mediator

Organism: Sus scrofa
Source: Gene Ontology annotations
Aspect: biological process
Evidence codes: IEA electronic annotation

An intracellular signaling process that is induced by the cell cycle regulator phosphoprotein p53 or an equivalent protein.

Genes annotated directly (1):
- CDKN1A (cyclin dependent kinase inhibitor 1A): involved in, IEA

Further genes annotated to more specific terms (46):
CDIP1, HIPK1, BATF, PML, RRP8, DYRK2, BAG6, MYO6, SESN2, PHLDA3, CHEK2, JMY, STK11, AEN, FOXM1, USP10, CASP2, PAXIP1, ATRX, BCL3, NDRG1, PPP1R13B, POU4F1, MYBBP1A, KAT5,
PDK2, TP73, TP53, CASP6, RPS27L, E2F7, EP300, TFAP4, RPS6KA6, BOK, MDM2, HINT1, TP63, TP53BP2, RPL26, SNW1, ACER2, DDIT4, TMEM109, PIDD1, HIPK2

Identifier: GO:0072331
Parent terms: is a intracellular signal transduction
Child terms with annotated genes: DNA damage response, signal transduction by p53 class mediator (23); intrinsic apoptotic signaling pathway by p53 class mediator (27)
